Disease: Infant-type hemispheric glioma MET-altered
Species: Homo sapiens
Database: Orphanet rare diseases and associated genes
Identifier: ORPHA:715704
Parent terms: is a Infant-type hemispheric glioma

Associated genes (1):
- MET (MET proto-oncogene, receptor tyrosine kinase): part of a fusion gene, PMID:38902810
